Organism: Mus musculus
Source: CellMarker 2.0
Tissue: Cardiac neural crest
Condition: normal

Marker genes (2):
- Dct (dopachrome tautomerase): experiment (PMID 34569705)
- Mlana (melan-A): experiment (PMID 34569705)

Cell type: Melanocyte, Cardiac neural crest
Cell Ontology: CL:0000148
Papers: Single-cell transcriptomic landscape of cardiac neural crest cell derivatives during development. EMBO reports 2021 (PMID 34569705)
